Phenotype: Vertebral artery hypoplasia
Species: Homo sapiens
Database: Human Phenotype Ontology gene annotations
Description: Underdevelopment of the vertebral artery.
Identifier: HP:0030322
Parent terms: is a Abnormal vertebral artery morphology
Child terms with annotated genes: Unilateral vertebral artery hypoplasia (1)

Genes with this phenotype in their diseases (1):
- HES7 (hes family bHLH transcription factor 7): spondylocostal dysostosis 4, autosomal recessive (OMIM:613686, 2/2)
